Organism: Rattus norvegicus
Source: miEAA, GO Annotations indirect mature

microRNAs (2):
- rno-miR-29a-3p
- rno-miR-21-5p

microRNA set: cellular response to stress (GO:0033554)
